# Neovascularization, Pathologic

Organism: Homo sapiens
Source: Harmonizome dataset CTD Gene-Disease Associations
Set type: disease
Association: gene-disease associations by manual literature curation
Measurement: association by literature curation

Genes (955):
BMI1 TEK CLU KDR TNFSF10 VEGFA BCL2 CASP3 BAX CASP9 IL6 PARP1 CASP8 CDKN1B TNF RB1 CXCL8 NOS2 MMP9 PTGS2 RELA NFKBIA HSPA5 TP53 CCND1
CYCS MAPK8 GSK3B BCL2L1 CDKN1A MMP2 CAT VCAM1 NFKB1 AKT1 MAPK1 CASP7 BIRC5 MAPK9 CCNA2 JUN CCNB1 FN1 MKI67 CCND2 HIF1A CDK1 FASLG HMOX1 DDIT3
LHB ICAM1 CCL2 RGS2 ACTA2 ITGB1 PTK2 MTOR MAPK3 PTEN TGFB1 STAT3 FAS CXCR4 XBP1 MYC SOD1 CTNNB1 DUSP1 CDH1 SOD2 EGFR BID EIF4E TYMS
RAD51 SMAD3 ATF3 MAPK14 SRC NQO1 IFNG PCNA FSHB MAP2K1 SERPINE1 CCND3 CCN2 GPX1 GPX3 HSPA1B FOS EIF4EBP1 HSP90B1 FOXO1 FGF2 IL1B CXCL1 IGF1 UBE2C
SP1 MAP1LC3B PMAIP1 CASP12 RPS6KB1 PLAU CDK6 HMGCR CALR IGFBP3 HSPD1 IL12B EP300 THBS1 BBC3 GCLC TNFRSF1A CHUK EGR1 BDNF SERPINH1 BCL2L11 IL1A IL2 PTGES
MCM5 FST BAD G6PD MPO STAT1 GJA1 BRCA1 VIM ABCB1 MCL1 SMAD2 IKBKB CKS1B E2F1 ATF2 OCLN NOS3 RFC3 MCM2 MYBL2 NR3C1 DDIT4 TIMP2 GSR
CENPA SQSTM1 FLT1 VCAN TNFRSF10B DHFR PDK4 RACGAP1 ITGA5 TXNRD1 APP MT1A MAD2L1 PIK3R1 RAF1 SIRT1 BNIP3 ASS1 STMN1 TIMP3 TWIST1 CENPF PECAM1 IL10 CREB1
GSTP1 EDN1 NR1I2 ACAA2 TMPO HSPA8 SKP2 JUNB BIRC2 H2AX PON1 CFLAR CLDN1 DNMT1 IRS1 NUSAP1 EEF1A1 CCNB2 BUB1 CXCL2 COL3A1 SPP1 TIMP1 BAK1 BUB1B
IL4 ANXA3 TNC UNG GRB10 STAR MDM2 ENO1 FASN BECN1 LIF ANLN LPL ATF4 HSPB1 MCAM NMU MGP PDGFRA TSC2 COL1A1 ARG2 CD44 ABCC2 NAMPT
CCNE1 IGF1R NOTCH1 TPX2 CCL3 AIFM1 HSP90AA1 COL1A2 DLGAP5 BCL3 PTTG1 INHBA CXCL12 GSTA2 PDIA3 LIG1 CYP1A1 BMP4 SOD3 ALAD FOXO3 TTK NOS1 IGFBP5 TJP1
KLF6 FEN1 PTX3 POU5F1 BIRC3 RPS6 LDLR HSPA9 INS KIF23 KLF2 ABCC1 ARG1 GSTA3 SNAI1 CCL5 CD151 TP63 ERRFI1 L1CAM SLC2A1 NFE2L2 GPX2 MMP1 ANXA2
NANOG KIF2C ID3 CD36 SMAD7 NFE2L1 ANXA5 IL18 PLAT TOP2A APOB SCD ABCC3 STC2 PLA2G2A MT1X ID1 TXN RRM2 CCN1 E2F3 GDNF IL33R CKS2 CEBPB
SREBF1 PPP1R15A MT-CO2 XIAP P4HB TGFB2 CDC42 CSF1 MCM4 RFC5 MAOA MAP2K6 PRKAA1 CYP3A4 COX5B MAP3K5 NCF1 RET ENO2 ATP5F1B CRYAB CDK4 PIK3CA PCK1 F3
TPI1 KIF20A PLK1 CDC25B DIABLO ID2 ALPI CALD1 GPT C3 CAV1 PDE4B GSTM1 CTSH CD14 HMGB2 ACKR3 HSPA4 MMP3 CTSD NRP1 MCM6 CDK2 EIF2AK3 PRKCD
KRT5 SEMA4D HSPE1 CDH2 ZFP36 CDKN1C AURKB TSC22D1 INSIG2 F2 GEM GSTA4 TAGLN CCNE2 TK1 CASP4 DUSP10 FOSB GNAS NR4A1 GMNN MT2A IL1R1 LMNB2 LOX
ATF5 CREBBP AGT PPIA SHC1 CDCA3 ECT2 CASP2 PDGFRB ITGAV WNT5A PDGFB VCL NEK2 SDHA MAFF CDKN2A OGG1 TNFSF11 CASP6 RND3 MCM7 PKM STAT5A WT1
TNFRSF11B PPARG GDF15 CDC20 DHRS3 FOXM1 RARA TLR4 CYBA BMP7 APEX1 ADM RAC1 PBK RGS4 MSH6 TGFA TERT MYB VWF LITAF TCF4 NEDD9 CCNG1 GADD45A
GADD45B EIF2A ELK1 EFNA1 CXCL3 PRDX1 TFRC HRAS HPRT1 ACSL1 FBXO32 RELB LMNB1 S100A10 TSPAN31 SRXN1 TXNIP KRT8 TOPBP1 UHRF1 PCK2 ANXA1 HSPA6 XRCC1 ALDH1A1
ODC1 MME AKT2 SLC2A4 ABCG2 GPNMB CDC25A DRD1 EZR VDR HNRNPA3 HSPA1A TAC1 NDRG1 GATA3 LDHB THBD IL1R2 COL4A1 GSTA1 RANBP1 FANCG NFIL3 CXCL10 VDAC1
CAMK2A NCF2 BAG3 LTF ITGA3 DHRS2 ERBB2 PLAUR IL12A JAK1 DNAJB4 LCN2 PRKAR2B FABP3 ATP1B1 GSTM3 EGF ACO2 KRT19 ACTB PRL CDKN2B ATM VLDLR SERPINB2
AGR2 GPC1 OPTN CDKN3 TNFRSF10A GCLM CACNA1C IGFBP2 ENC1 ESR1 MSN HNRNPH1 ILK PDLIM1 AKR1C3 CYP2E1 HDAC1 CSF2 ABCB11 COX5A PXN BTG1 ELOVL6 HES1 GSN
BHLHE40 CCR2 G0S2 HDAC2 EPOR CDC6 TNFRSF1B TMX4 CD86 TMSB4X UGT1A1 ITPR1 FTL ANGPT2 E2F2 SMC2 SLC37A4 PRDX6 MSMO1 MELK ANKRD1 SLC5A1 PPL ACADM SLC40A1
AURKA TRAF2 TNFRSF21 NCOR2 ADK CEBPA LAMB3 CYP1A2 MT1G SHCBP1 LAMP2 TRPV1 IDI1 HMGB1 SPAG5 SRM TFF3 TRADD SLC2A3 BGLAP LMCD1 CCL4 AQP1 SLC16A1 TGIF2
MT1M MYH10 SNAI2 MT1E KLK3 AQP3 CTH CTSL SULF2 BAG1 PSRC1 BMP2 TPM1 CYP19A1 RSAD2 CPE LEP SLC2A2 LCK ACHE ACADVL SLC3A2 COL5A1 TFPI2 INHBB
S100A9 SPARC G6PC1 EDNRA ITGA2 PNP HIPK2 TRIP13 AGXT2 NCAM1 H1-2 SERPINE2 S1PR1 BMP6 MAP2K3 MIR21 CCL20 PML ALDH1A3 MBNL3 LARP6 GAPDH CYP11A1 PDSS1 PLOD2
CEBPG TGFBR2 HSD11B1 HSPH1 CYP1B1 RRAD MMP10 APOE IDS NOVA1 LDHA YWHAE GLUL PRKCB ITGB4 ANPEP AGTR1 FHL2 PPAN KIF14 CIT EPO APAF1 EXO1 ARNT
NEAT1 CYBB HELLS ZEB1 ST8SIA4 TIMM23 VASN FRMD6 ZWINT CCNA1 PROM1 SLC31A1 PPARGC1A LCAT ASPM RAD51AP1 LHCGR ATP5F1A MAP2K2 SHISA2 IGFBP6 ZFAND2A ITGA6 PRDX3 IER3
GBP2 CHAT FKBP4 CFD EIF5 FBN1 KIF11 MGST1 SOX4 SYT1 MIR34A CCR5 HNRNPL INSIG1 IL1RN DES H2BC5 ENTPD1 SLBP RFC2 GDPD3 ME1 NME1 TFAM RAN
RAD50 KRT13 YPEL5 FAM107A FYN SOX9 HSD17B2 CCK CD9 TAT SGK1 MMP13 ABCC5 CPT1B CD55 S100A1 ABL1 SLC20A1 IL11 BCL2A1 NR1I3 TRIB3 NUDT1 CTSB IGFBP1
HGF IRS2 HMGCS1 MGMT EPHX1 SESN2 IL4R RAD54L EXOSC2 HADH ERN1 CSE1L KRT15 ETV4 EEF1A2 DTYMK PKP2 MT3 SLC7A5 NOG CSF2RB EFHD1 MAP4 SULF1 P2RX4
UCP2 SEMA3C DNAJA1 ADCY7 FABP5 PPARA ADRA1B FADD MIR375 ATP5PO CTTN HDAC4 SGO1 MAPK11 CACYBP AKR1C1 CYP2C9 SFXN1 SP3 IFI44 RHOU MTHFD1 GPSM2 EIF4G2 HSF1
GHR TGFB3 PLK2 COL6A2 CLDN7 EHHADH AR MKNK2 UQCRC1 HTRA2 ALOX12 KLF4 RGS1 ETFB IFI30 IFITM3 H2BC21 MT1H TSC22D3 GM2A TM4SF1 ALDOA ALOX5 SLIT2 ATF1
IFNA1 SERINC3 FLNB ADRB2 SLC22A2 NR1H3 DNAJB9 B2M FSTL1 SRGN CHI3L1 CHAF1A FZD2 KRT7 LGALS1 ABCA1 EIF4G1 ENDOG EIF2S1 FANCD2 GOT1 CCL11 BLM TP53INP1 ISYNA1
CNN3 LAMC1 PRKCA INSR PGK1 TAF5 C1QTNF6 GSTT1 SERPINB5 RAMP1 AXIN2 SPON2 MBP NCAPG2 DNAJB1 PRLR F2R FGFR1 BCL2L2 SOX2 ZFP36L2 USP18 TPD52L1 OXTR SMC4
NGF NR4A2 HMGCS2 DLL4 FKBP5 ESPL1 FMNL2 LYZ MTF1 CASP14 GINS2 PPIF PIGC SYTL5 RAC3 CDH11 CD24 TAF12 IGSF3 OAT XRCC3 AK2 BACH1 CAPG PLK4
USP2 CAPZA2 PHF19 SOX3 PRDX2 SULT1A1 C5 APOA1 ACSL5 TOB1 ASF1B CCL7 GADD45G PRNP PDGFA PAICS BARD1 AOC1 AHCY ISG20 PDZK1 TMEM97 TUBB PCSK9 RAB40B
DNMBP TRAF1 FBXO5 SRSF1 POLA1 PRIM1 TFDP1 AKR1B10 NUCB2 HNF1A NCOA3 CES3 CRABP2 E2F4 KRT6A HSPB2 CDT1 EFNB2 NDC80 PTCH1 C1QA ADD3 TUBB2A SLC39A8 TNFSF9
TMSB10 S100P HAS2 EBP MAPKAPK2 RUNX2 PLA2G4A TNFAIP3 PKN2 SHISA5 SERTAD4 MAP2K4 PRKCE CFH CDC25C S100A8 CGA NFAT5 KRT17 NHERF1 TACC3 HSD11B2 HDAC7 KLK2 FGF4
CXCL14 RSU1 TFPI COL11A1 SLC1A4

Link: http://ctdbase.org/detail.go?type=disease&acc=MESH:D009389
